Corynebacterium pseudotuberculosis: curated Gene Ontology annotations
Source: UniProt-GOA
Evidence codes: EXP inferred from experiment; IDA direct assay; IMP mutant phenotype

periplasmic space (cellular component, GO:0042597)
- pld (Phospholipase D): located in, IDA PMID:2407718

biological process involved in interaction with host (biological process, GO:0051701)
- pld: involved in, IMP PMID:7934899

sphingomyelin metabolic process (biological process, GO:0006684)
- pld: involved in, IDA PMID:2407718

sphingomyelin phosphodiesterase D activity (molecular function, GO:0050290)
- pld: enables, EXP PMID:14732720; enables, EXP PMID:2403529; enables, IDA PMID:2407718
